cobalamin metabolic process
Macaca mulatta, Gene Ontology annotations

The chemical reactions and pathways involving cobalamin (vitamin B12), a water-soluble vitamin characterized by possession of a corrin nucleus containing a cobalt atom.

Identifier: GO:0009235
Synonyms: cobalamin metabolism; vitamin B12 metabolic process; vitamin B12 metabolism
Parent terms: is a tetrapyrrole metabolic process
Aspect: biological process
Evidence codes: IBA biological aspect of ancestor; IEA electronic annotation

Genes annotated directly (2):
- MMACHC (metabolism of cobalamin associated C): involved in, IBA; IEA
- MMADHC (metabolism of cobalamin associated D): involved in, IBA; IEA

Genes annotated directly: involved in, IEA (6):
ABCD4, CUBN, MMAA, MMAB, MTR, MTRR
